# abomasum

Organism: Homo sapiens
Source: TISSUES (Jensen lab), knowledge channel; confidence from 1 to 5
Aspect: BrendaTissueOBO

The fourth compartment of the ruminant stomach that follows the omasum and has a true digestive function.

Genes annotated directly: confidence 4, UniProtKB-RC (46):
- PGM2 (phosphoglucomutase 2)
- LGALS9 (galectin 9)
- C11orf52 (chromosome 11 open reading frame 52)
- GTF3C6 (general transcription factor IIIC subunit 6)
- CNTLN (centlein)
- TPM2 (tropomyosin 2)
- SEC11A (SEC11 homolog A, signal peptidase complex subunit)
- VPS45 (vacuolar protein sorting 45 homolog)
- CTNNAL1 (catenin alpha like 1)
- YIPF4 (Yip1 domain family member 4)
- DDX19A (DEAD-box helicase 19A)
- B3GNT3 (UDP-GlcNAc:betaGal beta-1,3-N-acetylglucosaminyltransferase 3)
- TMEM39A (transmembrane protein 39A)
- MDM4 (MDM4 regulator of p53)
- LRRCC1 (leucine rich repeat and coiled-coil centrosomal protein 1)
- CIAO1 (cytosolic iron-sulfur assembly component 1)
- CRISP3 (cysteine rich secretory protein 3)
- ZNF385B (zinc finger protein 385B)
- COPA (coat protein complex I subunit alpha)
- GAST (gastrin)
- ARID1A (AT-rich interaction domain 1A)
- SLC9A8 (solute carrier family 9 member A8)
- UBLCP1 (ubiquitin like domain containing CTD phosphatase 1)
- FOXA3 (forkhead box A3)
- CAPZA1 (capping actin protein of muscle Z-line subunit alpha 1)
- CHGA (chromogranin A)
- SNX7 (sorting nexin 7)
- CALCOCO2 (calcium binding and coiled-coil domain 2)
- THAP1 (THAP domain containing 1)
- PARD3B (par-3 family cell polarity regulator beta)
- TMEM35A (transmembrane protein 35A)
- AKAP9 (A-kinase anchoring protein 9)
- TP53I3 (tumor protein p53 inducible protein 3)
- OLFML3 (olfactomedin like 3)
- TMEM106B (transmembrane protein 106B)
- CDC23 (cell division cycle 23)
- CD320 (CD320 molecule)
- DENND3 (DENN domain containing 3)
- HOXB7 (homeobox B7)
- FA2H (fatty acid 2-hydroxylase)
- NCBP3 (nuclear cap binding subunit 3)
- GOT2 (glutamic-oxaloacetic transaminase 2)
- TCEAL3 (transcription elongation factor A like 3)
- NXPE2 (neurexophilin and PC-esterase domain family member 2)
- USP38 (ubiquitin specific peptidase 38)
- SUMF1 (sulfatase modifying factor 1)

Identifier: BTO:0000024
Parent terms: is a stomach
Child terms with annotated genes: gastric mucosa (46)
